RNA import into nucleus
Canis lupus familiaris, Gene Ontology annotations

The import of RNA from the cytoplasm to the nucleus.

Identifier: GO:0006404
Synonyms: RNA import into cell nucleus; RNA transport from cytoplasm to nucleus; RNA-nucleus import
Parent terms: is a RNA transport; is a import into nucleus
Child terms with annotated genes: snRNA import into nucleus (2)
Aspect: biological process
Evidence codes: IEA electronic annotation

Genes annotated directly (2):
- TPR (translocated promoter region, nuclear basket protein): involved in, IEA
- SNUPN (snurportin 1): involved in, IEA

Further genes annotated to more specific terms (1):
RAN
